# abnormal Ammon gyrus morphology

Organism: Mus musculus
Source: Mouse Genome Informatics, Mammalian Phenotype annotations of single-gene genotypes

any structural anomaly of one or both of the two interlocking gyri of the hippocampus formation; a circonvolution of rhinencephalon, the grey substance of which is rich in big pyramidal neuronal cells

Genes whose perturbation gives this phenotype (8):
- Manba (mannosidase, beta A, lysosomal): Manba<tm1Khf>/Manba<tm1Khf> PMID:16377659
- Lhx5 (LIM homeobox protein 5): Lhx5<tm1Lmgd>/Lhx5<tm1Lmgd> PMID:10325223
- Zbtb20 (zinc finger and BTB domain containing 20): Zbtb20<tm1Stoy>/Zbtb20<tm1Stoy> PMID:22689450
- Mt3 (metallothionein 3): Mt3<tm1Rpa>/Mt3<tm1Rpa> PMID:14637104
- Emx2 (empty spiracles homeobox 2): Emx2<tm1Pgr>/Emx2<tm1Pgr> PMID:9012509
- Tuba1a (tubulin, alpha 1A): Tuba1a<Jna>/Tuba1a<+> PMID:17218254
- Plxna3 (plexin A3): Plxna3<tm1Matl>/Plxna3<tm1Matl> PMID:11683995; Plxna3<tm1Matl>/Y PMID:11683995
- Atp7a (ATPase, copper transporting, alpha polypeptide): Atp7a<Mo-Tohm>/Atp7a<+> PMID:16338116

Further genes annotated to more specific terms (50):
Eif4ebp2, Ptpn6, C3, Hdac2, Tlr3, Slc1a2, Gria2, Abi2, Tmem151b, Abcb1a, Agtr2, Sox11, Dcx, Adcy3, Ss18l1, Reln, Gabbr2, Man2b1, Nfix, Ncam1, Tnr, Trib2, Szt1, tmgc42, Npc1,
Arx, Brinp1, Hld, Tubg1, Dpysl4, Gdi1, Atp6v0a1, Mecp2, Trp73, Prnp, Snap25, Chmp2b, Eml1, Cd81, Mapt, Gabra5, Rgs2, Cav1, Atp6v1b2, Lmx1a, Gnptab, Nfib, Slc9a6, Clstn3, Dab1

Identifier: MP:0000815
Synonyms: abnormal Ammon horn morphology; abnormal Ammon's horn morphology; abnormal Cornu Ammonis morphology; abnormal hippocampus proper morphology
Parent terms: is a abnormal hippocampus morphology
Child terms with annotated genes: abnormal hippocampus CA1 region morphology (29); abnormal hippocampus CA2 region morphology (6); abnormal hippocampus CA3 region morphology (22)
